microRNA set: Moyamoya Disease
Species: Homo sapiens
Database: miEAA, MNDR precursor

microRNAs (12):
- hsa-mir-664a
- hsa-mir-124-2
- hsa-mir-663a
- hsa-mir-124-3
- hsa-mir-203a
- hsa-mir-1972-1
- hsa-mir-1184-1
- hsa-mir-151a
- hsa-mir-371a
- hsa-mir-486-1
- hsa-mir-451a
- hsa-mir-509-1
